intracellular signal transduction
Candida albicans SC5314, Gene Ontology annotations

The process in which a signal is passed on to downstream components within the cell, which become activated themselves to further propagate the signal and finally trigger a change in the function or state of the cell.

Identifier: GO:0035556
Parent terms: is a signal transduction
Child terms with annotated genes: cell cycle checkpoint signaling (49); phosphorelay signal transduction system (11); ER-nucleus signaling pathway (9); osmosensory signaling pathway (7); intracellular receptor signaling pathway (1); endoplasmic reticulum unfolded protein response (12); stress-activated protein kinase signaling cascade (6); TOR signaling (14); signal transduction in response to DNA damage (28); phosphatidylinositol-mediated signaling (8); RAM/MOR signaling (4); intrinsic apoptotic signaling pathway (2); intracellular signaling cassette (78)
Aspect: biological process
Evidence codes: IBA biological aspect of ancestor; IEA electronic annotation; ISS sequence or structural similarity

Genes annotated directly (3):
- SCH9 (serine/threonine protein kinase): acts upstream of or within, IEA | involved in, IBA
- RIM15 (protein kinase): acts upstream of or within, IEA | involved in, IBA
- CMD1 (calmodulin): acts upstream of or within, ISS PMID:1937040

Genes annotated directly: acts upstream of or within, IEA (9):
CAALFM_CR07190WA CDC24 CDC5 IML1 PLC1 PLD1 RGD3 ROM2 SST2

Genes annotated directly: involved in, IBA (20):
- CAALFM_C402860WA (uncharacterized protein)
- CAK1 (cyclin-dependent protein kinase-activating kinase)
- CBK1 (serine/threonine protein kinase)
- CEK1 (mitogen-activated serine/threonine-protein kinase)
- CEK2 (Cek2p)
- CLA4 (serine/threonine protein kinase)
- CSK1 (mitogen-activated protein kinase)
- CST20 (mitogen-activated protein kinase kinase kinase kinase)
- DBF2 (serine/threonine-protein kinase)
- FUN31 (serine/threonine protein kinase)
- HYM1 (Hym1p)
- IME2 (protein kinase)
- KIN2 (serine/threonine protein kinase)
- MKC1 (mitogen-activated serine/threonine-protein kinase)
- PKC1 (protein kinase C)
- PKH2 (serine/threonine protein kinase)
- PKH3 (protein kinase)
- SKY2
- SNF1 (AMP-activated serine/threonine-protein kinase catalytic subunit)
- YPK1

Further genes annotated to more specific terms (176):
ASC1, AUT7, BCK1, BEM2, BEM3, BFA1, BMH1, BUB1, BUB2, BUB3, BUD2, BUD5, CAALFM_C101180CA, CAALFM_C101840CA, CAALFM_C102440CA, CAALFM_C106360WA, CAALFM_C112430WA, CAALFM_C112660WA, CAALFM_C114020WA, CAALFM_C202520WA, CAALFM_C204740CA, CAALFM_C205350CA, CAALFM_C207530CA, CAALFM_C208380CA, CAALFM_C307110WA,
CAALFM_C307170CA, CAALFM_C400030CA, CAALFM_C402700WA, CAALFM_C403920WA, CAALFM_C502390CA, CAALFM_C600260WA, CAALFM_C600540WA, CAALFM_C600770CA, CAALFM_C601480WA, CAALFM_C604120CA, CAALFM_C604470CA, CAALFM_C702780WA, CAALFM_C704260WA, CAALFM_CR00820CA, CAALFM_CR05460WA, CAALFM_CR06090WA, CAALFM_CR07470WA, CAALFM_CR07850WA, CAALFM_CR10810CA, CAG1, CAS4, CDC14, CDC15, CDC28, CDC42,
CDC45, CDC48, CDC6, CDC7, CDH1, CHK1, CKA2, CMP1, CNB1, CRL1, CRZ1, CSC25, CSM3, CST5, CYR1, DCK1, DCK2, DCP2, DDC1, DFI1, DOM34, DOT1, DUN1, ECS3, ERG251,
FAR1, FLC2, FMP28, GCN1, GCN2, GDI1, GEM1, GIN1, GIN4, GLC7, GLE2, HOG1, HSP90, HST7, HTA1, INP51, INP52, INP54, IPL1, IRA2, IRE1, KAR2, KAR9, KOG1, LTE1,
MAD2, MDS3, MEC1, MEC3, MKK2, MOB2, MOH1, MPS1, MRE11, MSB2, NIK1, OMA1, OPI1, ORC1, PBS2, PHO84, PIKA, PSP2, PTP2, PTP3, QCR10, RAC1, RAD50, RAD53, RAD9,
RAS1, RAS2, RCK2, RCN1, RDI1, RFC2, RGA2, RGD1, RHB1, RHO1, RHO2, RHO3, RIM111, RSR1, SDS22, SGO1, SIT4, SKI2, SKN7, SKO1, SLN1, SOG2, SRR1, SSK1, SSK2,
SSU81, STE11, STE18, STE2, STE3, STE4, STT4, SUR7, TAP42, TCO89, TEL1, TEM1, TEP1, TIP41, TOR1, TRX1, TSC11, TSC2, TUS1, UBC4, VPS34, YBH3, YBL053, YPD1, YRB1,
YSY6
